Abnormal primary molar morphology
Homo sapiens, Human Phenotype Ontology gene annotations

An abnormality of morphology of primary molar.

Identifier: HP:0006344
Synonyms: Abnormality of deciduous molar morphology; Abnormality of primary molar morphology; Abnormality of shape of baby molar; Abnormality of shape of primary molar
Parent terms: is a Abnormal primary tooth morphology; is a Abnormal molar morphology

Genes with this phenotype in their diseases (13):
- SMARCAL1 (SNF2 related chromatin remodeling annealing helicase 1): Schimke immuno-osseous dysplasia (ORPHA:1830, occasional)
- MSX1 (msh homeobox 1): Oligodontia (ORPHA:99798, occasional)
- GREM2 (gremlin 2, DAN family BMP antagonist): Oligodontia (ORPHA:99798, occasional)
- FGFR1 (fibroblast growth factor receptor 1): Oligodontia (ORPHA:99798, occasional)
- PAX9 (paired box 9): Oligodontia (ORPHA:99798, occasional)
- EDA (ectodysplasin A): Oligodontia (ORPHA:99798, occasional)
- SUMO1 (small ubiquitin like modifier 1): Oligodontia (ORPHA:99798, occasional)
- IRF6 (interferon regulatory factor 6): Oligodontia (ORPHA:99798, occasional)
- WNT10A (Wnt family member 10A): Oligodontia (ORPHA:99798, occasional)
- EDARADD (EDAR associated via death domain): Oligodontia (ORPHA:99798, occasional)
- LRP6 (LDL receptor related protein 6): Oligodontia (ORPHA:99798, occasional)
- TGFA (transforming growth factor alpha): Oligodontia (ORPHA:99798, occasional)
- WNT10B (Wnt family member 10B): Oligodontia (ORPHA:99798, occasional)
